# polydactyly

Organism: Mus musculus
Source: Alliance of Genome Resources disease annotations
Evidence codes: IEA electronic annotation; TAS traceable author statement

A physical disorder that is characterized by the presence of more than five fingers per hand or five toes per foot.

Associated genes (6):
- Zbtb16 (zinc finger and BTB domain containing 16): implicated via orthology, IEA based on Zbtb16 (Rno)
- Cibar1 (CBY1 interacting BAR domain containing 1): implicated, TAS (Cibar1<tm1b(KOMP)Wtsi>) PMID:30395363
- Shh (sonic hedgehog signaling molecule): implicated via orthology, IEA based on SHH (Hsa)
- Map3k20 (mitogen-activated protein kinase kinase kinase 20): implicated via orthology, IEA based on MAP3K20 (Hsa)
- Gli3 (GLI-Kruppel family member GLI3): implicated via orthology, IEA based on GLI3 (Hsa)
- Max (Max protein): implicated via orthology, IEA based on MAX (Hsa)

Further genes annotated to more specific terms (33):
2700049A03Rik, 4933427D14Rik, Cant1, Cep120, Cep290, Dync2h1, Dync2i1, Dync2i2, Dync2li1, Dynlt2b, Fgf4, Gli1, Gli2, Hoxa13, Hyls1, Ift140, Ift172, Ift43, Ift52, Ift80, Ift81, Intu, Kif7, Lmbr1, Mkks,
Nek1, Smarcad1, srt, Tmem107, Ttc21b, Wdr19, Wdr35, Xylt1

Identifier: DOID:1148
Synonyms: hyperdactyly; polydactylia; polydactylias; polydactylies; polydactylism
Parent terms: is a physical disorder; is a Congenital Limb Deformities
Child terms with annotated genes: asphyxiating thoracic dystrophy (22); hydrolethalus syndrome (2); Desbuquois dysplasia (2); Meckel syndrome 4 (1); Meckel syndrome 13 (1); Culler-Jones syndrome (1); holoprosencephaly 9 (1); McKusick-Kaufman syndrome (1); hypoplastic or aplastic tibia with polydactyly (2); syndactyly type 4 (2); Postaxial Polydactyly (1); Preaxial Polydactyly (5); Pallister-Hall syndrome (2)
